Gene set: DRS1
Species: Saccharomyces cerevisiae
Database: YeastEnrichr library PPI Hubs BioGRID 2018
Set type: interaction partners of the named gene

Genes (79):
- ATG1 (serine/threonine protein kinase ATG1)
- BCK1 (mitogen-activated protein kinase kinase kinase BCK1)
- BRX1 (ribosome biogenesis protein BRX1)
- CAK1 (cyclin-dependent protein kinase-activating kinase CAK1)
- CBF5 (pseudouridine synthase CBF5)
- CDC24 (Rho family guanine nucleotide exchange factor CDC24)
- CDC28 (cyclin-dependent serine/threonine-protein kinase CDC28)
- CIC1 (Cic1p)
- CKA1 (casein kinase 2 catalytic subunit CKA1)
- DBF2 (serine/threonine-protein kinase DBF2)
- DBP10 (ATP-dependent RNA helicase DBP10)
- DOM34 (ribosome dissociation factor DOM34)
- DRS1 (putative ATP-dependent RNA helicase)
- DSN1 (MIND complex subunit DSN1)
- EBP2 (Ebp2p)
- ELM1 (serine/threonine protein kinase ELM1)
- ERB1 (ribosome biogenesis protein ERB1)
- FRK1 (protein kinase FRK1)
- GIS2 (mRNA-binding translational activator GIS2)
- HHT1 (histone H3)
- HHT2 (histone H3)
- HRK1 (putative serine/threonine protein kinase HRK1)
- HRR25 (serine/threonine protein kinase HRR25)
- HSL1 (protein kinase HSL1)
- IPL1 (aurora kinase)
- KIN28 (TFIIH complex serine/threonine-protein kinase subunit KIN28)
- KIN4 (putative serine/threonine protein kinase KIN4)
- KSS1 (mitogen-activated serine/threonine-protein kinase KSS1)
- LOC1 (Loc1p)
- MAK11 (Mak11p)
- MAK21 (RNA-binding ribosome biosynthesis protein MAK21)
- MKK1 (mitogen-activated protein kinase kinase MKK1)
- MMS22 (Mms22p)
- MSK1 (lysine--tRNA ligase MSK1)
- MYO1 (myosin 1)
- NOC2 (mRNA-binding ribosome synthesis protein NOC2)
- NOC4 (ribosome biosynthesis protein NOC4)
- NOG1 (putative GTPase NOG1)
- NOG2 (putative GTPase NOG2)
- NOP12 (rRNA-processing protein NOP12)
- NOP13 (Nop13p)
- NOP15 (rRNA-binding ribosome biosynthesis protein NOP15)
- NOP2 (rRNA (cytosine-C5-)-methyltransferase NOP2)
- NOP4 (mRNA-binding ribosome biosynthesis protein NOP4)
- NOP6 (Nop6p)
- NOP7 (mRNA-binding ribosome synthesis protein NOP7)
- NSA1 (ribosome biosynthesis protein NSA1)
- NSA2 (rRNA-processing protein NSA2)
- PHO85 (cyclin-dependent serine/threonine-protein kinase PHO85)
- PKH2 (serine/threonine protein kinase PKH2)
- PKH3 (protein kinase PKH3)
- PTK2 (protein kinase PTK2)
- PUF6 (Puf6p)
- RCK1 (putative serine/threonine protein kinase RCK1)
- RLP7 (Rlp7p)
- RPA135 (DNA-directed RNA polymerase I core subunit RPA135)
- RPC82 (DNA-directed RNA polymerase III subunit C82)
- RPF2 (rRNA-binding ribosome biosynthesis protein RPF2)
- RPL16A (60S ribosomal protein uL13 RPL16A)
- RRP1 (Rrp1p)
- RRP5 (Rrp5p)
- RSA4 (Rsa4p)
- SBP1 (Sbp1p)
- SKY1 (serine/threonine protein kinase SKY1)
- SPB4 (ATP-dependent RNA helicase SPB4)
- SSF1 (rRNA-binding ribosome biosynthesis protein)
- STE20 (mitogen-activated protein kinase kinase kinase kinase STE20)
- SWE1 (tyrosine protein kinase SWE1)
- TIF6 (translation initiation factor 6)
- TOS3 (serine/threonine protein kinase TOS3)
- TPK1 (cAMP-dependent protein kinase catalytic subunit TPK1)
- UBC9 (E2 SUMO-conjugating protein UBC9)
- UBP10 (ubiquitin-specific protease UBP10)
- ULP2 (SUMO protease ULP2)
- URB1 (Urb1p)
- VAM6 (Vam6p)
- YCK1 (serine/threonine protein kinase YCK1)
- YPL150W (non-specific serine/threonine protein kinase)
- YTM1 (Ytm1p)
